# SDA1

Organism: Saccharomyces cerevisiae
Source: YeastEnrichr library GO Biological Process 2018
Set type: genes annotated to a Gene Ontology biological process

Genes (68):
- URB2 (ribosome biogenesis protein URB2)
- RPS15 (40S ribosomal protein uS19 RPS15)
- YAE1 (Yae1p)
- CAM1 (translation elongation factor EF1B gamma)
- CBF5 (pseudouridine synthase CBF5)
- REA1 (AAA family ATPase midasin)
- PUF6 (Puf6p)
- BUD22 (Bud22p)
- RPL40B (ubiquitin-60S ribosomal protein eL40 RPL40B fusion protein)
- RPL14B (60S ribosomal protein eL14 RPL14B)
- MDV1 (Mdv1p)
- NSA2 (rRNA-processing protein NSA2)
- JIP5 (Jip5p)
- NOP7 (mRNA-binding ribosome synthesis protein NOP7)
- RPP1 (RNA-binding RNA processing protein RPP1)
- RPL14A (60S ribosomal protein eL14 RPL14A)
- BFR2 (rRNA-processing protein BFR2)
- SGD1 (Sgd1p)
- MOT1 (DNA-binding ATPase)
- KRR1 (ribosome biosynthesis protein KRR1)
- TMA108 (Tma108p)
- NOP2 (rRNA (cytosine-C5-)-methyltransferase NOP2)
- IPI1 (Ipi1p)
- RNT1 (ribonuclease III)
- RRB1 (ribosome biosynthesis protein RRB1)
- NOP6 (Nop6p)
- SEN1 (DNA/RNA helicase SEN1)
- DIS3 (exosome catalytic subunit DIS3)
- RPS31 (ubiquitin-40S ribosomal protein eS31 RPS31 fusion protein)
- EBP2 (Ebp2p)
- REI1 (Rei1p)
- RPS28A (40S ribosomal protein eS28 RPS28A)
- MAK21 (RNA-binding ribosome biosynthesis protein MAK21)
- RPS28B (40S ribosomal protein eS28 RPS28B)
- NOP8 (Nop8p)
- YAR1 (Yar1p)
- NOP4 (mRNA-binding ribosome biosynthesis protein NOP4)
- EMG1 (18S rRNA pseudouridine methyltransferase)
- UTP21 (rRNA-processing protein UTP21)
- NSA1 (ribosome biosynthesis protein NSA1)
- RLP24 (ATPase-activating ribosome biosynthesis protein)
- LSG1 (ribosome biogenesis GTPase LSG1)
- TMA23 (Tma23p)
- RPL26A (60S ribosomal protein uL24 RPL26A)
- SQT1 (Sqt1p)
- ZUO1 (zuotin)
- RPF1 (rRNA-binding ribosome biosynthesis protein RPF1)
- RPL40A (ubiquitin-60S ribosomal protein eL40 RPL40A fusion protein)
- ALB1 (Alb1p)
- TMA20 (translation machinery-associated protein 20)
- RVB2 (RuvB family ATP-dependent DNA helicase reptin)
- ERB1 (ribosome biogenesis protein ERB1)
- JJJ1 (Jjj1p)
- SSB1 (Hsp70 family ATPase SSB1)
- GRC3 (polynucleotide 5'-hydroxyl-kinase)
- CGR1 (Cgr1p)
- IPI3 (chromatin-binding/pre-rRNA-processing protein IPI3)
- RPS0A (40S ribosomal protein uS2 RPS0A)
- TRM112 (RNA methylation protein TRM112)
- RRS1 (ribosome biogenesis protein RRS1)
- NOP1 (rRNA methyltransferase NOP1)
- RRP9 (ribosomal RNA-processing protein RRP9)
- SSB2 (Hsp70 family ATPase SSB2)
- SSZ1 (ribosome-associated complex protein SSZ1)
- MRT4 (ribosome assembly factor MRT4)
- RPL26B (60S ribosomal protein uL24 RPL26B)
- POP4 (RNase P/RNase MRP complex subunit)
- RPS0B (40S ribosomal protein uS2 RPS0B)
